lipid droplet formation (GO:0140042)
Mus musculus, miEAA, GO Annotations indirect mature

microRNAs (38):
mmu-miR-298-5p mmu-miR-804 mmu-miR-212-3p mmu-miR-136-5p mmu-miR-19b-3p mmu-miR-466d-5p mmu-miR-181a-5p mmu-miR-132-3p mmu-miR-9-5p mmu-miR-1195 mmu-miR-149-5p mmu-miR-466l-5p mmu-miR-450b-3p mmu-miR-3082-5p mmu-miR-466i-5p mmu-miR-541-5p mmu-miR-871-5p mmu-miR-709 mmu-miR-706 mmu-miR-5135 mmu-miR-466k mmu-miR-759 mmu-miR-301b-3p mmu-miR-3100-5p mmu-miR-3089-5p
mmu-miR-1199-5p mmu-miR-5127 mmu-miR-340-5p mmu-miR-1b-5p mmu-let-7b-5p mmu-miR-139-5p mmu-miR-1896 mmu-miR-24-3p mmu-miR-693-3p mmu-miR-7b-5p mmu-miR-150-5p mmu-miR-17-5p mmu-miR-26a-5p
